# Cardiac rhabdomyoma

Organism: Homo sapiens
Source: Human Phenotype Ontology gene annotations

A benign tumor of cardiac striated muscle.

Genes with this phenotype in their diseases (5):
- TSC2 (TSC complex subunit 2): tuberous sclerosis 2 (OMIM:613254, 59/119); Tuberous sclerosis complex (ORPHA:805, frequent)
- TSC1 (TSC complex subunit 1): Tuberous sclerosis complex (ORPHA:805, frequent); tuberous sclerosis 1 (OMIM:191100)
- SOX6 (SRY-box transcription factor 6): Tolchin-Le Caignec syndrome (OMIM:618971, 1/19)
- PTCH1 (patched 1): basal cell nevus syndrome 1 (OMIM:109400)
- IFNG (interferon gamma): tuberous sclerosis 2 (OMIM:613254, 59/119); Tuberous sclerosis complex (ORPHA:805, frequent)

Identifier: HP:0009729
Parent terms: is a Rhabdomyoma; is a Neoplasm of the heart
